Organism: Rattus norvegicus
Source: Alliance of Genome Resources disease annotations
Evidence codes: IEA electronic annotation

Associated genes (1):
- Dpys: implicated via orthology, IEA based on DPYS (Hsa)

Disease: dihydropyrimidinase deficiency
A pyrimidine metabolic disorder characterized by a defect in the degradation of uracil and thymine resulting in elevated levels of 5,6-dihydrouracil and 5,6-dihydrothymine in urine that has material basis in homozygous or compound heterozygous mutation in the DPYS gene on chromosome 8q22.3.
Identifier: DOID:0111629
Synonyms: DIHYDROPYRIMIDINURIA; DPH deficiency; DPYSD; DPYS deficiency; DPYS-RELATED CONDITION; DPYS-RELATED DISORDERS
Parent terms: is a autosomal recessive disease; is a pyrimidine metabolic disorder
